Organism: Xenopus tropicalis
Source: Gene Ontology annotations
Aspect: cellular component
Evidence codes: IBA biological aspect of ancestor

Genes annotated directly (2):
- trappc3l (trafficking protein particle complex subunit 3L): is active in, IBA
- trappc3 (trafficking protein particle complex subunit 3): is active in, IBA

GO term: cis-Golgi network membrane
The lipid bilayer surrounding any of the compartments that make up the cis-Golgi network.
Identifier: GO:0033106
Synonyms: cis Golgi network membrane
Parent terms: is a bounding membrane of organelle; part of cis-Golgi network
